Organism: Homo sapiens
Source: Gene Ontology annotations
Aspect: biological process
Evidence codes: IDA direct assay

Genes annotated directly (1):
- BUB1 (BUB1 mitotic checkpoint serine/threonine kinase): involved in, IDA PMID:15723797

Further genes annotated to more specific terms (18):
ATRX, AXIN2, C11orf98, CTCF, CTNNB1, DDX11, ESPL1, FEN1, MACROH2A1, NAA10, NSMCE2, RAD21, SLF1, SLF2, SMC5, TNKS, TRIR, WAPL

GO term: regulation of sister chromatid cohesion
Any process that modulates the frequency, rate or extent of sister chromatid cohesion.
Identifier: GO:0007063
Parent terms: is a regulation of cell cycle process; is a regulation of chromosome organization
Regulates: regulates sister chromatid cohesion
Child terms with annotated genes: regulation of maintenance of sister chromatid cohesion (10); negative regulation of sister chromatid cohesion (6); positive regulation of sister chromatid cohesion (10); regulation of centromeric sister chromatid cohesion (5)
